# respiratory growth: absent (glycerol | lactate)

Organism: Saccharomyces cerevisiae S288C
Source: Saccharomyces Genome Database phenotype annotations

Genes whose perturbation gives this phenotype (3):
- COX15 (Cox15p): conditional, classical genetics PMID:26940873
- MZM1 (Mzm1p): reduction of function, classical genetics, nonfermentable carbon sources PMID:21807901
- SHY1 (cytochrome oxidase assembly protein SHY1): reduction of function, classical genetics, nonfermentable carbon sources, phenotype is also observed in the W303 background PMID:20624914

Parent terms: is a respiratory growth: absent
